# eb3

Organism: Homo sapiens
Source: Harmonizome dataset GeneRIF Biological Term Annotations
Set type: biological term
Association: gene-biological term associations from literature-supported statements describing functions of genes
Measurement: association by literature curation

Genes (7):
AURKA, AURKB, SIAH1, MAPRE3, DBN1, MAPRE2, MAPRE1
